Organism: Rattus norvegicus
Source: Rat Genome Database disease ontology annotations
Evidence codes: ISO sequence orthology

Genes annotated directly (1):
- Zfhx3 (zinc finger homeobox 3): ISO from ClinVar; ISO from OMIM

Disease: idiopathic generalized epilepsy 20
A generalized epilepsy characterized by partial epilepsy, with onset usually early in the first decade of life, that evolves to include complex partial seizures and secondary generalized tonic-clonic seizures associated with focal, and sometimes diffuse, EEG abnormalities that has material basis in compound heterozygous mutation in the ZFHX3 gene on chromosome 16q22.
Identifier: DOID:0070783
Synonyms: EIG20
Parent terms: is a autosomal recessive disease; is a Idiopathic Generalized Epilepsy
